adrenal chromaffin cell differentiation
Macaca mulatta, Gene Ontology annotations

The process in which a relatively unspecialized cell acquires specialized structural and/or functional features of an adrenal chromaffin cell. An adrenal chromaffin cell is a neuroendocrine cell that stores epinephrine secretory vesicles.

Identifier: GO:0061104
Parent terms: is a glandular epithelial cell differentiation; is a neuroendocrine cell differentiation; part of adrenal gland development
Aspect: biological process
Evidence codes: IEA electronic annotation

Genes annotated directly (1):
- INSM1 (INSM transcriptional repressor 1): involved in, IEA
